Curated Gene Ontology annotations of one organism
Evidence codes: ISS sequence or structural similarity

alcohol dehydrogenase (NAD+) activity (molecular function, GO:0004022)
- Adh (Alcohol dehydrogenase): enables, ISS

Organism: Drosophila guanche
